# ATG4D

Organism: Homo sapiens
Source: Harmonizome dataset Pathway Commons Protein-Protein Interactions
Set type: interacting protein
Association: protein-protein associations from low-throughput or high-throughput protein-protein interaction data
Measurement: association by data aggregation

autophagy related 4D, cysteine peptidase. Autophagy is the process by which endogenous proteins and damaged organelles are destroyed intracellularly. Autophagy is postulated to be essential for cell homeostasis and cell remodeling during differentiation, metamorphosis, non-apoptotic cell death, and aging. Reduced levels of autophagy have been described in some malignant tumors, and a role for autophagy in controlling the unregulated cell growth linked to cancer has been proposed. This gene belongs to the autophagy-related protein 4 (Atg4) family of C54 endopeptidases. Members of this family encode proteins that play a role in the biogenesis of autophagosomes, which sequester the cytosol and organelles for degradation by lysosomes. Alternative splicing results in multiple transcript variants. [provided by RefSeq, Jul 2013] (NCBI Entrez Gene Database, 84971)

Genes (2):
HNF4A, UBC

Link: http://www.ncbi.nlm.nih.gov/gene/84971
